lmx1b
Homo sapiens, Harmonizome dataset GeneRIF Biological Term Annotations

LIM homeobox transcription factor 1, beta. This gene encodes a member of LIM-homeodomain family of proteins containing two N-terminal zinc-binding LIM domains, 1 homeodomain, and a C-terminal glutamine-rich domain. It functions as a transcription factor, and is essential for the normal development of dorsal limb structures, the glomerular basement membrane, the anterior segment of the eye, and dopaminergic and serotonergic neurons. Mutations in this gene are associated with nail-patella syndrome. Alternatively spliced transcript variants encoding different isoforms have been found for this gene. [provided by RefSeq, Mar 2010] (NCBI Entrez Gene Database, 4010)

Set type: biological term
Association: gene-biological term associations from literature-supported statements describing functions of genes
Measurement: association by literature curation

Genes (7):
- MEFV (MEFV innate immunity regulator, pyrin)
- LMX1A (LIM homeobox transcription factor 1 alpha)
- LMX1B (LIM homeobox transcription factor 1 beta)
- TSC1 (TSC complex subunit 1)
- NFKB1 (nuclear factor kappa B subunit 1)
- NPHS2 (NPHS2 stomatin family member, podocin)
- TPH2 (tryptophan hydroxylase 2)
